Organism: Mus musculus
Source: CellMarker 2.0
Tissue: Airway epithelium
Condition: normal

Marker genes (3):
- Tnfaip2 (tumor necrosis factor, alpha-induced protein 2): review (PMID 31244859)
- Gp2 (glycoprotein 2 zymogen granule membrane): review (PMID 31244859)
- Tnfrsf11a (tumor necrosis factor receptor superfamily, member 11a, NFKB activator): review (PMID 31244859)

Cell type: Microfold (M) cell, Airway epithelium
Papers: Airway M Cells Arise in the Lower Airway Due to RANKL Signaling and Reside in the Bronchiolar Epithelium Associated With iBALT in Murine Models of Respiratory Disease. Frontiers in immunology 2019 (PMID 31244859)
